Organism: Mus musculus
Source: miEAA, NPInter mature

microRNAs (2):
- mmu-miR-370-3p
- mmu-miR-490-3p

microRNA set: Snrpd3
